# hypochondroplasia

Organism: Mus musculus
Source: Rat Genome Database disease ontology annotations
Evidence codes: IAGP association of genotype and phenotype; ISO sequence orthology

An osteochondrodysplasia that has material basis in mutation in the FGFR3 gene which affects ossification of cartilage and results in short limb dwarfism.

Genes annotated directly (1):
- Fgfr3 (fibroblast growth factor receptor 3): IAGP from MouseDO; ISO from CTD; ISO from OMIM; 3 more

Identifier: DOID:0080041
Synonyms: HCH; hypochondrodysplasia
Parent terms: is a autosomal dominant disease; is a osteochondrodysplasia; is a Congenital Limb Deformities; is a Lordosis; is a Dwarfism
